Gene list: ceramide signaling pathway
Species: Homo sapiens
Database: Harmonizome dataset Biocarta Pathways
Description: Ceramide signaling can act as a lipid second messenger or as a mediator of various cellular signaling pathways by promoting receptor clustering. The pathway plays important roles in apoptosis. (Pathway Ontology, PW_0000961)
Link: http://cgap.nci.nih.gov/Pathways/BioCarta/h_ceramidePathway
Set type: pathway
Association: protein-pathway associations from curated pathways
Measurement: association by literature curation

Genes (33):
- AIFM1 (apoptosis inducing factor mitochondria associated 1)
- BAD (BCL2 associated agonist of cell death)
- BAG4 (BAG cochaperone 4)
- BAX (BCL2 associated X, apoptosis regulator)
- BCL2 (BCL2 apoptosis regulator)
- BIRC3 (baculoviral IAP repeat containing 3)
- CASP8 (caspase 8)
- CHUK (component of inhibitor of nuclear factor kappa B kinase complex)
- CRADD (CARD and death domain containing adaptor protein)
- CYCS (cytochrome c, somatic)
- FADD (Fas associated via death domain)
- IKBKB (inhibitor of nuclear factor kappa B kinase subunit beta)
- IKBKG (inhibitor of nuclear factor kappa B kinase regulatory subunit gamma)
- KSR1 (kinase suppressor of ras 1)
- MADD (MAP kinase activating death domain)
- MAP2K1 (mitogen-activated protein kinase kinase 1)
- MAP2K2 (mitogen-activated protein kinase kinase 2)
- MAP2K4 (mitogen-activated protein kinase kinase 4)
- MAP3K1 (mitogen-activated protein kinase kinase kinase 1)
- MAP4K4 (mitogen-activated protein kinase kinase kinase kinase 4)
- MAPK1 (mitogen-activated protein kinase 1)
- MAPK3 (mitogen-activated protein kinase 3)
- MAPK8 (mitogen-activated protein kinase 8)
- NFKBIA (NFKB inhibitor alpha)
- NSMAF (neutral sphingomyelinase activation associated factor)
- RAF1 (Raf-1 proto-oncogene, serine/threonine kinase)
- RELA (RELA proto-oncogene, NF-kB subunit)
- RIPK1 (receptor interacting serine/threonine kinase 1)
- SMPD1 (sphingomyelin phosphodiesterase 1)
- TNF (tumor necrosis factor)
- TNFRSF1A (TNF receptor superfamily member 1A)
- TRADD (TNFRSF1A associated via death domain)
- TRAF2 (TNF receptor associated factor 2)
